VENOUS THROMBOEMBOLISM ADJUSTED FOR SICKLE CELL VARIANT RS77121243-T
Homo sapiens, Enrichr library GWAS Catalog 2025

Set type: genes mapped to variants associated with a trait
Resource: https://www.ebi.ac.uk/gwas

Genes (60):
CDH11, LCA5L, PARD3B, BCL7A, RIT2, JAKMIP2, LY86, IQGAP2, OPCML, ST6GALNAC3, BCAS1, NINJ2, RAD50, RHOB, SPRY2, RIPK4, CLEC19A, GNAL, ABCC1, ANK3, DPP6, CDC50B, LEKR1, LEMD3, FBXL7,
DPYSL5, WWOX, FRMD1, LAMTOR4, TSLIG3A, TMPRSS11D, CLMN, ADGRL2, KHDRBS3, PTPRT, SEMA3D, RELN, DRD1, MTPN, SCD5, DAPK2, GYPB, ZNF71, CAAP1, TBC1D4, PRKCE, ITPR3, HPGD, SLC10A2, ZFP64,
TRPM3, DSCC1, CMTM7, LHPP, CTNNBIP1, TNFSF13B, NUP205, TMPRSS11F, CD48, TOGARAM2
